Structure: R6
Species: Caenorhabditis elegans
Database: WormBase anatomy annotations
Description: Precursor of cells that form male sensory ray 6.
Identifier: WBbt:0006937
Parent terms: is a ray precursor cell

Genes expressed here (7):
- madd-2 (E3 ubiquitin-protein ligase TRIM9): WBPaper00036485
- rnt-1 (Runt-related transcription factor rnt-1): WBPaper00026868
- egl-5 (Homeobox protein egl-5): WBPaper00005923
- mab-20 (Semaphorin-2A): WBPaper00003939
- bro-1 (Core-binding factor subunit beta homolog bro-1): WBPaper00030954
- hlh-2 (Helix-loop-helix protein hlh-2): WBPaper00004492
- lin-32 (Protein lin-32): WBPaper00004324; WBPaper00004492; WBPaper00031700
